Disease: non-syndromic X-linked intellectual developmental disorder 111
Species: Rattus norvegicus
Database: Alliance of Genome Resources disease annotations
Description: A non-syndromic X-linked intellectual disability characterized by different degrees of impaired intellectual development associated with motor, speech and behavioral impairments that has material basis in hemizygous or heterozygous mutation in the SLITRK2 gene on chromosome Xq27.
Identifier: DOID:0060929
Synonyms: SLITRK2-RELATED CONDITION; XLID111; X-Linked Intellectual Developmental Disorder 111
Parent terms: is a non-syndromic X-linked intellectual disability
Evidence codes: IEA electronic annotation

Associated genes (1):
- Slitrk2 (SLIT and NTRK-like family, member 2): implicated via orthology, IEA based on SLITRK2 (Hsa), Slitrk2 (Mmu)
